Set: MP_ABNORMAL_VERTEBRAL_COLUMN_MORPHOLOGY
Species: Mus musculus
Database: MSigDB 2026.2.Mm, Mammalian Phenotype Ontology
Description: any structural anomaly of the complete structure forming the rostral-caudal axis of the skeleton formed from the alternating segments of vertebra and intervertebral discs which support the spinal cord
Exact source: MP:0004703

Members (819):
Ppp5c, Krt90, H2-Eb1, Ror2, Large1, Wnt3a, Ggt1, Marveld3, Col2a1, Neb, Prrx1, Lmo4, Chat, Prnp, Myoz1, Rala, Tent4a, Twsg1, Mpzl3, Gtf2ird1, Myo9a, Trex1, Hoxa11, Fam53a, Prss21,
Lama2, Acta1, Pkdcc, Cacna2d2, P3h1, Slc25a30, Fancc, Arl4d, Hydin, Npr2, Cert1, Zc2hc1c, Arg2, Coa6, Rara, Pstpip2, Sh3pxd2b, Myh1, Lrig1, Wac, Ccn3, Fut8, Gsc, Helq, Dpp9,
Selenon, Dcdc2c, Tert, Slc39a13, Mllt3, Tbx18, Mir140, Hoxb4, Neu1, Thbs2, Chd2, Ank, Smarcad1, Mecp2, Cbs, Dnase1l2, Pex3, Colec10, Barx2, Dmd, Sh3pxd2a, B9d2, Eng, Fgf23, Adk,
Ins2, Chst14, Zscan2, Pla2g6, Trp63, Itgb1bp1, Ndrg2, Ptpn9, Sp7, Hcar1, Adamts17, Emsy, Pyy, Hoxd11, Wdr19, Poc1a, Ift140, Clec3b, Sytl1, Orai1, Vps53, Slc26a2, Runx3, Col1a1, Lrig3,
Abca4, Arpc1b, Bmpr2, Nsun2, Hoxa5, Notch1, Rlim, Mymk, Dnaaf5, Il2ra, Il12a, Scn3b, Atxn7, Zc3hc1, Kat14, Tnni2, Pnpla7, Crtap, Zic3, Hoxd1, Ncdn, Dyrk2, Cyp26a1, Noto, Myog,
Trpv4, Ryr1, Cdx4, Cask, Trim9, Sspo, Lox, Hyal2, Dnm3os, Pcmt1, Bmper, Sox2, R3hdm1, Tnks, Cpt2, Tent5a, Fosl2, Bptf, Axin1, Hoxb6, Cilk1, Nsdhl, Gal3st1, Lbx1, Ttc21b,
Gna11, Phc2, 4933434E20Rik, Cnot3, Sqstm1, Sh2d5, Sox9, Tshr, Mtm1, Idua, Sirt3, Efna1, Gnai3, Tbx1, Shh, Asxl1, Fshr, Mta1, Gpr87, Slc25a4, Khdrbs1, Jmjd1c, Phex, Zmynd8, Fam221a,
Anp32b, Agl, Trmt10a, Dcbld2, Mdga2, Btbd3, Rgs9, Egr3, Hat1, Spp1, Mir196a-2, Pds5a, Cnp, Lncpint, Krt27, Tram2, Pdzk1, Hoxa3, T, Ak7, Mfng, Fat4, Lmnb1, Ankfy1, Smarcal1,
Xbp1, Ntmt1, Hoxc10, Kmt5b, Elp1, Akap9, Prkn, Deaf1, Fzd9, Plxnd1, Hoxa6, Mycn, Hoxd13, Ski, Acvr2b, Dsg3, Slc29a1, Kdm6b, Esr1, Terc, Msgn1, Epha2, Fbn2, Prss48, Plekhm1,
Atxn1l, Zbtb16, Smurf2, Slc35d1, Clcn1, Hoxb13, Rspo2, Npr3, Bmi1, Hgs, Tmc6, Tasp1, Haao, Abcg5, Efemp1, Col5a2, Pax9, Mir196a-1, Hprt1, Tulp3, Prss35, Tgfb2, Fgf2, Tnfsf14, Trabd2b,
Hoxc9, Hs2st1, Rps7, Rps6ka3, Sirt7, Zmpste24, Slc20a2, Stk26, Psip1, Polb, Dhrs3, Rarg, Zfp106, Norad, Qrfpr, Acvr1, Sms, Chsy1, Zbtb40, Cysltr2, Brat1, Glg1, Zfyve26, Tmem53, Cdo1,
Rc3h1, Nell1, Ercc2, Pde5a, Sox11, Apoe, Crkl, Aldh1a2, Arid5b, Fgf3, Stac3, Chrna1, Ube2g1, Hhat, Dhx35, Thap11, Aktip, Dele1, Col12a1, Morc2a, Cant1, Bmp6, Supt5, Hoxc8, Zic2,
C9orf72, Rnf168, Glrb, Tent5c, Phf19, Col10a1, Tm4sf19, Evc, Asap1, Pcgf2, Gpatch8, Acan, Pole4, Stim1, Rab33b, Psap, Trpm6, Pdgfc, Fbln1, Calb1, Sp8, Lrp5, Casr, Fras1, Rps9,
Mdfi, Nedd4, Rab23, Tenm4, Cyp27b1, Dnmt3b, Smg9, Pole3, Etl4, Sod1, Crim1, Acp5, Mllt10, Wdr37, Cplane1, Mecom, Gramd2a, Kl, Ppib, Nacc1, Twist1, Nfe2, Hdac2, Rxra, Kdm7a,
Mybpc1, Inha, Ndc1, Usp42, 1110059G10Rik, Chaserr, Plp1, Crebbp, Tgfbr2, Smad3, Clcn3, Grm1, Hapln1, Ptch1, Fgfr1, Tnfrsf11a, Setd3, Arhgap1, Ssr2, Phf20, Gdf11, Pip4k2b, 1700067K01Rik, Rnf14, Cacna1c,
Ppp1r42, Trim61, Lbr, Foxc1, Ccnd2, Ttc5, Usp14, Lrrk1, Apc, Hoxb8, Sprtn, Sfn, Ccl28, Acbd5, Mmp14, Chtop, Fbn1, Cep57, Spopl, Dmrt2, Cacnb1, Asah1, Adamts6, Trp53, Sel1l,
Hoxb2, Prickle1, Tsc1, Kat6a, Capza2, Fbxl4, Nme3, Spns2, Atr, Tgfbr1, Aff4, Fstl1, Gas2l2, Hoxa10, Magel2, Mymx, Slc6a5, Hip1, Dph6, Foxn3, Cxxc5, Hoxd9, Gulo, Rb1, Ndufs4,
Scube3, Sik3, Prrc2b, Scyl1, Pthlh, Cbfb, Pgap1, Stard5, Pitpna, Myf6, Rpl38, Dbn1, Dscam, Parl, Mbnl2, Vgll3, Dnai3, Notch3, Dll1, Spred1, Fgfrl1, Sp3, Rai1, L3mbtl2, Zdhhc13,
Plcb1, Nrarp, Cdkn1c, Plagl1, Notch2, Tpte, E2f6, Psph, Aspa, Tgfb1, Lrp4, Pds5b, Slc35a3, Tcf15, Cdk10, Wnt7a, Son, Dscc1, Sf3b4, Syne1, Dusp4, Rbm22, Mir196b, Xrcc5, Rpl5,
Hoxc13, Ccn2, Gba1, Fam20c, Cisd2, Lyplal1, St18, Nppc, Kat2a, Gatm, Apaf1, Tmem273, Xndc1, Ky, Tardbp, Fgf20, Ids, Brdt, Kmt2a, Prkg2, Fkbp8, Cnpy2, Spg7, Ssbp3, Rundc1,
Diaph1, Ltbp3, Duoxa2, Ireb2, Samd4, Mybphl, Mex3b, Wfikkn1, Flnb, Prmt2, Otud7b, Kif1b, Pcdha9, Gm13547, Ralb, Map3k4, Gli2, Xaf1, Tnfsf11, Jag2, Trim45, Sulf1, Slc39a14, Hoxc6, Hoxc4,
Zc3h8, Suz12, Six1, Cdk5rap2, Tapt1, Spry2, Pla2g2f, Ewsr1, Itgb1, Dnaaf3, Asxl2, Jkamp, Slc18a3, Slc30a5, Zfp950, Reep1, Tshz1, Dvl2, Klf7, Irf6, Cir1, Tbx15, Kynu, Tusc2, Lrp6,
Porcn, Ring1, Pals2, Ddi2, Pycr2, Cbx5, Pcgf6, Col4a2, Bbs12, Fgf9, Sirt6, Satb2, Hotair, Selenok, Pitx1, Nkx3-2, Wls, Gsk3a, Gyg1, Sox5, Prmt3, Mbd1, Thbs1, Chrna2, Hoxb9,
Dact1, Zic1, Galc, Hoxd10, Polr1e, Tyrobp, Lig4, Mysm1, Rbm38, Tfap2a, Dym, Sall3, Antxr1, Gli3, Sgpl1, Acp2, Sost, Cpap, Cul9, Bbip1, Rpl24, Wdtc1, Gt(ROSA)26Sor, Scn8a, Chrd,
Prkd3, Slc5a10, Asb5, Ccr10, Slc6a8, Ripply2, Gldc, Mtch2, Pstpip1, Tfap4, Musk, Ctsk, Ropn1l, Itga7, Pkd1, Cdh3, Vrtn, Hoxd4, Wbp11, Plod2, Agpat2, Ptk7, Cfd, Dlx6, Timm23,
Thra, Parp4, Pnn, Plaa, Eif2ak3, Clnk, Cntnap1, Topors, Btg2, Pdss2, Brinp3, Uncx, Ttn, Pmm2, Ift56, Tnf, Bmp5, Enpp1, Ezh2, Atpaf2, Dnah11, Pofut1, Vegfa, Loxl3, Fbxo45,
Chchd10, Eya1, Cluh, Dchs1, Hes7, Brd7, Krtap8-1, Slc29a3, Epc2, Zfhx2, Vangl2, Scmh1, Clcn5, Sumf1, Wnt9a, Fggy, Psen1, Jarid2, Nfix, Atp7a, Meox1, Atxn1, Rpl10a, Cbx2, Grhl3,
Rpgrip1l, Bub1b, Csgalnact1, 1700093K21Rik, Rnf2, Idh2, Kera, Prss54, Slx4, Bmp4, Fnip1, Stag1, Sulf2, Btbd7, Hspg2, Smn1, Fbrsl1, Irak3, Col1a2, Arl6ip5, Phc1, Hoxd3, Sema3a, Gas1, Pitx2,
Fbxo25, Pbxip1, Pabpc4, Pdgfra, Nisch, Chd7, Uchl1, Opa1, Top2b, Vcpip1, Lasp1, Dlx5, Fgf18, Cdx2, Slc17a6, Cdx1, Fgf14, Ushbp1, Mthfr, Hdac4, Fst, Rarb, Cx3cr1, Pax1, Pcsk5,
Tcof1, Cacna1s, Ercc1, Scaf11, Hoxa4, Ripply1, Bmp7, Pik3cb, Hells, Pgap4, Tbx6, Mir129-2, Ociad1, Dll3, Vstm2a, Dis3l2, Sgo1, Igf2, Mtf2, Dcaf15, Phospho1, Zeb1, Tm9sf4, Hoxb5, Clp1,
Skida1, Pth, Gaa, Aff3, Vcp, Bmal1, Npat, H13, Ap4e1, Setd5, Cdc14b, Runx2, Tcf7l2, Wnt5a, Psma5, Brd2, Hoxa9, Tuba1a, Mesp2, Cog6, Hoxd8, Chst11, Sf3b1, Nog, Adamts3,
Fgfr2, Stx8, Klhl1, Mgat2, Hoxb3, Fgfr3, Os9, Traf4, Nr6a1, Ttc28, Lgals3, Ankrd11, Mettl23, Mapk6, Epg5, Cer1, Tmem248, Sgsh, Lmx1a, Amelx, Mbtd1, Itpk1, Trps1, Chuk, Lmna,
Tacc3, Fuz, Pappa2, Krt72, Lfng, Il11, Epcip, Tom1l2, Polg, Sfrp2, Myf5, Fuom, Hbs1l, Gnptab, Atxn3, Rnf148, Gm5544, Hand2, Foxc2
